sphingomyelin phosphodiesterase activity
Homo sapiens, Gene Ontology annotations

Catalysis of the reaction: H2O + sphingomyelin = ceramide + choline phosphate + H+.

Identifier: GO:0004767
Synonyms: sphingomyelinase activity
Parent terms: is a phosphoric diester hydrolase activity; is a sphingophospholipase activity
Child terms with annotated genes: sphingomyelin phosphodiesterase D activity (1); acid sphingomyelin phosphodiesterase activity (1); neutral sphingomyelin phosphodiesterase activity (1)
Aspect: molecular function
Evidence codes: EXP inferred from experiment; IBA biological aspect of ancestor; IDA direct assay; IEA electronic annotation; ISS sequence or structural similarity; TAS traceable author statement

Genes annotated directly (6):
- SMPDL3B (sphingomyelin phosphodiesterase acid like 3B): enables, IEA
- ENPP7 (ectonucleotide pyrophosphatase/phosphodiesterase 7): enables, IDA PMID:12671034; IDA PMID:12885774; EXP PMID:15205117; IDA PMID:16255717; 4 more
- SMPD3 (sphingomyelin phosphodiesterase 3): enables, IDA PMID:14741383; EXP PMID:15051724; IEA; ISS; 1 more
- SMPD1 (sphingomyelin phosphodiesterase 1): enables, EXP PMID:12563314; EXP PMID:15877209; TAS PMID:1718266; EXP PMID:1840600; 13 more
- SMPD2 (sphingomyelin phosphodiesterase 2): enables, IDA PMID:10608884; IDA PMID:14741383; IEA; IBA
- SMPD4 (sphingomyelin phosphodiesterase 4): enables, EXP PMID:16517606; EXP PMID:25180167; IEA

Shown not to apply (1):
- SMPDL3A (sphingomyelin phosphodiesterase acid like 3A): enables, IDA PMID:26783088
